# abnormal blood vessel physiology

Organism: Mus musculus (genes given as human orthologs)
Source: Harmonizome dataset MPO Gene-Phenotype Associations
Set type: phenotype
Association: gene-phenotype associations from phenotyping studies of knockout mice
Measurement: association by various assays depending on phenotype

any functional anomaly of any of the tubes that convey blood including the arteries, arterioles, capillaries, venules, and veins (Mammalian Phenotype Ontology, MP_0000249)

Genes (307):
ABCB1, ABCC4, ABCC9, ABHD2, ACTA2, ACVRL1, ADAM15, ADAM17, ADGRA2, ADIPOQ, ADM, ADORA2B, ADRA1A, ADRA1B, ADRA2B, AGER, AGT, AGTR2, AGXT2, ANGPT2, ANGPTL4, ANKRD17, ANPEP, ANXA1, APEX1,
APOA1, APOE, APPL1, AQP1, AQP4, ARHGEF12, ARHGEF26, ARHGEF4, ASIC2, ASL, ATP2A3, ATP2B4, AVPR1A, AXL, BCAR1, BCL2, BCL2L11, BMAL1, BMP4, BMPER, BMPR2, C1QTNF5, C3, C4A, CACNA1H,
CACNB3, CAV1, CBS, CCL13, CCN3, CCR2, CCR5, CD151, CD44, CD46, CDH13, CDH5, CEACAM1, CHD2, CHRD, CHRM3, CHRM5, CISD2, CLCN2, CLDN5, CLIC4, COL3A1, COL4A1, CRHR2, CRIM1,
CRK, CSRP1, CSRP2, CTH, CTLA4, CTSS, CTTN, CX3CR1, CXCR2, CYSLTR1, DDAH1, DLL4, DSTN, ECE1, ECSCR, EDA, EDNRB, EFEMP2, EGR1, ELK3, ELN, ENG, ENTPD1, ERRFI1, ESAM,
ESR1, ESR2, F2R, F3, FAS, FBLN5, FBN1, FCGR2B, FGF2, FIGN, FLT1, FOXC1, FOXE3, FOXN1, GAS6, GATA2, GFAP, GIT1, GJA1, GJB6, GPR17, GPSM1, GPX3, GPX7, GSN,
GUCY1A1, GUCY1B1, H2AX, HMOX1, HPRT1, HPSE, HRH3, ICAM1, ID1, IER3, IFI27, IFNAR1, IFNG, IFNGR1, IL10, IL1B, IL1R1, IL1RN, IL2, INS, IRAG1, IRF1, IRS1, IRS2, ITGB2,
ITGB3, KAT14, KCNA5, KCNJ2, KCNK6, KCNMB1, KCNN4, KIT, KL, KLF15, KLF5, KLHL20, KLK3, KRT1, LEP, LEPR, LGR4, LIF, LIMK2, LIPG, LMNA, LMX1B, LRP5, LTC4S, MAP3K1,
MCPH1, MED1, MIR143, MMP11, MMP2, MMP7, MMP9, MTAP, MYH11, MYH9, MYOF, NCF1, NDP, NGF, NGFR, NOS1, NOS2, NOS3, NOSTRIN, NOTCH1, NOX1, NOX4, NPR1, NPY1R, NR1H3,
NR3C1, NR4A1, NRARP, NRP1, NT5E, ODAD2, OPTC, P2RX2, P2RX4, P2RY6, PAX6, PDC, PDGFB, PECAM1, PEX3, PGF, PGR, PIP, PLAC8, PLAT, PLAU, PLG, PLOD3, PLVAP, POLDIP2,
POMT1, PPP1R13L, PRDX6, PRKCB, PRKG1, PRMT2, PROS1, PRPH2, PSEN1, PTAFR, PTGDR, PTGER2, PTGER3, PTGIR, PTGS2, PTK2B, PTPN22, PTPRM, RAC2, RAG1, RAMP1, RAMP2, RELB, REN, RGS2,
ROBO4, ROCK1, ROCK2, RORA, RPL24, RRAS, S1PR1, SCARB1, SCPEP1, SDHD, SERPIND1, SERPING1, SFRP2, SGCG, SHC1, SLC4A7, SMAD3, SMAD6, SMTN, SMTNL1, SORL1, SOX18, SPNS2, SPP1, SSBP2,
STMN1, TACR1, TBX1, TBXA2R, TGFA, TGFB1, TIMP1, TIMP3, TK1, TLR3, TLR4, TMC8, TNFRSF19, TNFRSF21, TNIP1, TP53, TRPC3, TRPC4, TRPC4AP, TRPC6, TRPM4, TRPV4, TUSC2, UCP1, UHMK1,
UTS2R, VEGFB, VIM, VLDLR, VWF, ZEB1, ZFP36

Link: http://www.informatics.jax.org/searches/Phat.cgi?id=MP:0000249
